Organism: Homo sapiens
Source: Harmonizome dataset COSMIC Cell Line Gene CNV Profiles
Set type: cell line
Association: gene-cell line associations by copy number variation of gene across cell lines
Measurement: copy number variation by microarray

High copy number (11):
LINC00662, LINC00906, LOC100505835, UQCRFS1, POP4, PLEKHF1, C19orf12, VSTM2B, LOC284395, CCNE1, URI1

Low copy number (27):
EVI2A, EVI2B, OMG, NF1, BHLHA15, LMTK2, TECPR1, SDK1, MIR4656, RADIL, FOXK1, MMD2, PAPOLB, RNF216P1, RBAK-RBAKDN, AP5Z1, RBAK, RBAKDN, SLC29A4, ZNF890P, WIPI2, CARD11, TNRC18, RBM47, ZNF705B,
PSG4, LOC284344

Gene list: FU-OV-1
